Organism: Mus musculus
Source: miEAA, GO Annotations indirect mature

microRNAs (354):
mmu-let-7a-5p, mmu-let-7b-5p, mmu-let-7c-5p, mmu-let-7d-5p, mmu-let-7e-5p, mmu-let-7f-5p, mmu-let-7g-5p, mmu-let-7i-5p, mmu-miR-105, mmu-miR-106a-5p, mmu-miR-106b-5p, mmu-miR-10a-5p, mmu-miR-10b-5p, mmu-miR-1187, mmu-miR-1190, mmu-miR-1192, mmu-miR-1194, mmu-miR-1195, mmu-miR-1198-5p, mmu-miR-1199-5p, mmu-miR-122-5p, mmu-miR-124-3p, mmu-miR-124-5p, mmu-miR-1251-5p, mmu-miR-125a-3p,
mmu-miR-125a-5p, mmu-miR-125b-5p, mmu-miR-1264-3p, mmu-miR-126a-5p, mmu-miR-127-3p, mmu-miR-128-3p, mmu-miR-129-1-3p, mmu-miR-129-2-3p, mmu-miR-129-5p, mmu-miR-1306-5p, mmu-miR-130a-3p, mmu-miR-130b-3p, mmu-miR-132-3p, mmu-miR-133a-3p, mmu-miR-134-5p, mmu-miR-135a-5p, mmu-miR-136-5p, mmu-miR-138-5p, mmu-miR-139-5p, mmu-miR-140-5p, mmu-miR-142a-3p, mmu-miR-142a-5p, mmu-miR-143-3p, mmu-miR-144-3p, mmu-miR-145a-5p,
mmu-miR-146a-3p, mmu-miR-148a-3p, mmu-miR-148b-3p, mmu-miR-149-5p, mmu-miR-150-5p, mmu-miR-151-3p, mmu-miR-152-3p, mmu-miR-155-5p, mmu-miR-15a-5p, mmu-miR-15b-5p, mmu-miR-16-5p, mmu-miR-17-5p, mmu-miR-181a-5p, mmu-miR-181b-5p, mmu-miR-181c-5p, mmu-miR-181d-5p, mmu-miR-182-5p, mmu-miR-1843b-5p, mmu-miR-185-5p, mmu-miR-187-3p, mmu-miR-1894-3p, mmu-miR-1894-5p, mmu-miR-1895, mmu-miR-1896, mmu-miR-1897-5p,
mmu-miR-1903, mmu-miR-1907, mmu-miR-190a-5p, mmu-miR-1912-3p, mmu-miR-1929-5p, mmu-miR-1933-3p, mmu-miR-1934-5p, mmu-miR-1941-5p, mmu-miR-1943-5p, mmu-miR-1946a, mmu-miR-1946b, mmu-miR-1958, mmu-miR-195a-5p, mmu-miR-1961, mmu-miR-1964-5p, mmu-miR-1968-5p, mmu-miR-1969, mmu-miR-196a-5p, mmu-miR-196b-5p, mmu-miR-1983, mmu-miR-199a-3p, mmu-miR-199a-5p, mmu-miR-199b-3p, mmu-miR-19a-3p, mmu-miR-19b-3p,
mmu-miR-1a-3p, mmu-miR-1b-3p, mmu-miR-1b-5p, mmu-miR-200b-3p, mmu-miR-201-5p, mmu-miR-202-3p, mmu-miR-203-3p, mmu-miR-204-5p, mmu-miR-205-5p, mmu-miR-206-3p, mmu-miR-207, mmu-miR-208a-5p, mmu-miR-20a-5p, mmu-miR-20b-5p, mmu-miR-210-3p, mmu-miR-211-5p, mmu-miR-212-3p, mmu-miR-2139, mmu-miR-216a-5p, mmu-miR-216b-5p, mmu-miR-218-5p, mmu-miR-21a-5p, mmu-miR-22-3p, mmu-miR-222-3p, mmu-miR-223-3p,
mmu-miR-23a-3p, mmu-miR-23b-3p, mmu-miR-24-3p, mmu-miR-26a-5p, mmu-miR-27a-3p, mmu-miR-27b-3p, mmu-miR-290a-5p, mmu-miR-291a-3p, mmu-miR-292a-5p, mmu-miR-294-3p, mmu-miR-295-3p, mmu-miR-296-3p, mmu-miR-297a-5p, mmu-miR-297b-3p, mmu-miR-297b-5p, mmu-miR-297c-5p, mmu-miR-298-5p, mmu-miR-29a-3p, mmu-miR-29b-3p, mmu-miR-29c-3p, mmu-miR-301a-3p, mmu-miR-301b-3p, mmu-miR-302a-3p, mmu-miR-302b-3p, mmu-miR-302d-3p,
mmu-miR-3057-5p, mmu-miR-3058-5p, mmu-miR-3060-3p, mmu-miR-3064-5p, mmu-miR-3065-5p, mmu-miR-3069-3p, mmu-miR-3072-3p, mmu-miR-3074-2-3p, mmu-miR-3074-5p, mmu-miR-3075-5p, mmu-miR-3076-5p, mmu-miR-3078-5p, mmu-miR-3079-5p, mmu-miR-3081-3p, mmu-miR-3082-5p, mmu-miR-3085-3p, mmu-miR-3086-3p, mmu-miR-3087-3p, mmu-miR-3088-3p, mmu-miR-3089-5p, mmu-miR-3093-5p, mmu-miR-3095-3p, mmu-miR-3095-5p, mmu-miR-3097-3p, mmu-miR-3097-5p,
mmu-miR-30a-5p, mmu-miR-30b-5p, mmu-miR-30c-5p, mmu-miR-30d-5p, mmu-miR-30e-5p, mmu-miR-31-5p, mmu-miR-3100-3p, mmu-miR-3102-3p, mmu-miR-3102-5p, mmu-miR-3108-5p, mmu-miR-3109-3p, mmu-miR-3110-5p, mmu-miR-322-5p, mmu-miR-324-3p, mmu-miR-325-3p, mmu-miR-327, mmu-miR-328-3p, mmu-miR-329-3p, mmu-miR-33-3p, mmu-miR-33-5p, mmu-miR-331-5p, mmu-miR-335-3p, mmu-miR-338-5p, mmu-miR-339-3p, mmu-miR-339-5p,
mmu-miR-340-5p, mmu-miR-343, mmu-miR-344-3p, mmu-miR-344d-3p, mmu-miR-344e-3p, mmu-miR-344f-3p, mmu-miR-344f-5p, mmu-miR-3470b, mmu-miR-3471, mmu-miR-3473a, mmu-miR-3473c, mmu-miR-3473d, mmu-miR-34a-3p, mmu-miR-34a-5p, mmu-miR-34b-5p, mmu-miR-34c-5p, mmu-miR-351-5p, mmu-miR-3572-3p, mmu-miR-362-3p, mmu-miR-362-5p, mmu-miR-363-5p, mmu-miR-369-3p, mmu-miR-374b-5p, mmu-miR-374c-5p, mmu-miR-375-3p,
mmu-miR-376b-3p, mmu-miR-377-3p, mmu-miR-378a-3p, mmu-miR-381-3p, mmu-miR-382-5p, mmu-miR-384-3p, mmu-miR-384-5p, mmu-miR-3967, mmu-miR-3969, mmu-miR-410-3p, mmu-miR-411-5p, mmu-miR-412-3p, mmu-miR-425-5p, mmu-miR-431-5p, mmu-miR-433-3p, mmu-miR-434-3p, mmu-miR-448-3p, mmu-miR-448-5p, mmu-miR-450b-5p, mmu-miR-451a, mmu-miR-455-3p, mmu-miR-466a-3p, mmu-miR-466a-5p, mmu-miR-466b-3p, mmu-miR-466c-3p,
mmu-miR-466d-3p, mmu-miR-466d-5p, mmu-miR-466e-3p, mmu-miR-466e-5p, mmu-miR-466f, mmu-miR-466f-3p, mmu-miR-466h-3p, mmu-miR-466h-5p, mmu-miR-466i-3p, mmu-miR-466i-5p, mmu-miR-466j, mmu-miR-466k, mmu-miR-466l-3p, mmu-miR-466l-5p, mmu-miR-466m-3p, mmu-miR-466m-5p, mmu-miR-466n-3p, mmu-miR-466n-5p, mmu-miR-466o-3p, mmu-miR-466p-3p, mmu-miR-466p-5p, mmu-miR-466q, mmu-miR-467f, mmu-miR-467g, mmu-miR-471-3p,
mmu-miR-488-3p, mmu-miR-495-3p, mmu-miR-497a-5p, mmu-miR-499-5p, mmu-miR-503-5p, mmu-miR-5046, mmu-miR-509-5p, mmu-miR-5098, mmu-miR-5101, mmu-miR-511-3p, mmu-miR-511-5p, mmu-miR-5119, mmu-miR-5121, mmu-miR-5124a, mmu-miR-5125, mmu-miR-5127, mmu-miR-5135, mmu-miR-539-3p, mmu-miR-539-5p, mmu-miR-541-5p, mmu-miR-542-3p, mmu-miR-544-5p, mmu-miR-546, mmu-miR-5627-5p, mmu-miR-590-3p,
mmu-miR-665-3p, mmu-miR-669a-3-3p, mmu-miR-669a-3p, mmu-miR-669b-5p, mmu-miR-669c-3p, mmu-miR-669c-5p, mmu-miR-669d-5p, mmu-miR-669e-5p, mmu-miR-669f-3p, mmu-miR-669h-3p, mmu-miR-669i, mmu-miR-669j, mmu-miR-669k-3p, mmu-miR-669m-3p, mmu-miR-669m-5p, mmu-miR-669n, mmu-miR-669o-3p, mmu-miR-672-3p, mmu-miR-673-5p, mmu-miR-674-5p, mmu-miR-677-5p, mmu-miR-686, mmu-miR-687, mmu-miR-691, mmu-miR-692,
mmu-miR-694, mmu-miR-7017-5p, mmu-miR-7018-3p, mmu-miR-7023-3p, mmu-miR-703, mmu-miR-706, mmu-miR-7068-3p, mmu-miR-709, mmu-miR-714, mmu-miR-717, mmu-miR-741-3p, mmu-miR-742-3p, mmu-miR-743a-3p, mmu-miR-743b-3p, mmu-miR-758-3p, mmu-miR-759, mmu-miR-764-3p, mmu-miR-7a-5p, mmu-miR-7b-5p, mmu-miR-804, mmu-miR-8114, mmu-miR-875-3p, mmu-miR-876-5p, mmu-miR-882, mmu-miR-883a-5p,
mmu-miR-9-5p, mmu-miR-92a-2-5p, mmu-miR-93-5p, mmu-miR-98-5p

microRNA set: membrane raft (GO:0045121)
